GO term: response to codeine
Species: Rattus norvegicus
Database: Gene Ontology annotations
Description: Any process that results in a change in state or activity of a cell or an organism (in terms of movement, secretion, enzyme production, gene expression, etc.) as a result of a codeine stimulus.
Identifier: GO:1905233
Parent terms: is a response to isoquinoline alkaloid
Aspect: biological process
Evidence codes: IEP expression pattern

Genes annotated directly (1):
- Abcb1a (ATP binding cassette subfamily B member 1A): involved in, IEP PMID:24914722
